Gene list: USF1 (mouse)
Organism: Mus musculus
Source: Enrichr library TRANSFAC and JASPAR PWMs
Set type: genes with a predicted binding motif of a transcription factor near the promoter
Resource: http://jaspar.genereg.net/html/DOWNLOAD/

Genes (1218):
Mrpl57, Mis18a, Atp6v1d, Zfp595, 5031439G07Rik, Cnst, Hs1bp3, Actr5, Rap1gap2, Mogat2, Cep112, Nsg2, Nmral1, Mlc1, Rnf208, Jsrp1, Engase, Keap1, Sack1a, Zfp729a, Ccdc74a, Gm5622, Selenop, Neurod4, Ckmt2,
Ido2, Pbld1, Fcgrt, Grifin, Plekhb1, Prss8, Ube2h, Sh2d1b1, Ccdc136, Kcnk18, Chd9, Tbccd1, Wtip, Or9k2b, Cyb5r1, Mrc1, Uba2, Moap1, Timm50, Mrpl43, Ndrg4, Zfp65, Bche, Clcn5, Lmbr1l,
Arhgap9, Pcdhga8, Tyrp1, Exoc4, Or5d35, Tha1, Tmed2, Zfp108, Zfp143, Pim2, Ranbp9, Naglu, Ace, Lrrc2, Snx1, Gpr68, Pabpn1l, Trim43a, Rad51d, Tmbim4, Mrpl2, Cracr2b, Dnah6, Ceacam5, Ntrk1,
Pde8a, Cripto, Inpp5e, Krt13, Pdgfra, Gpr149, Cdc25b, Vmn2r31, Rpp25, Lgals1, Eif5b, Tbc1d19, Syce2, Zfp637, Steap4, Dcun1d3, Mfsd2b, 2810408A11Rik, Lpin3, Tamm41, Bik, Hspa1a, Atp7a, Tmc8, Lancl3,
Or51f5, Fam216a, Fcna, Cd55, BC030307, Ces2a, Tnfrsf11b, Mad1l1, Cc2d1b, Cipc, Mettl9, Eif2d, Camk2n1, Vmn2r34, Psmc3ip, Dnajb6, Ch25h, Ccdc7a, Rfx1, Fosl1, Gpr142, St6galnac1, Krt78, Trim47, Pcca,
Hemgn, Rad50, Gtf3c5, Prrt2, Cyp26c1, Drc3, Or2ag13, Ankrd13b, Cdc42se2, Ctu2, Slc5a8, Mn1, Capstert, Map2k3, Rgma, Adipoq, Arhgap1, Pde6g, Scgb2b2, Vmn2r29, Syt5, Zfp82, Mrgprf, Il21, Stat1,
Mafg, Cfap157, Il4i1, Kpna4, Rmdn1, Zar1, Tspan12, Or52l1, Sgtb, Zfp512, Top1, Psap, Cables2, Zp2, Ints5, Sv2b, Tmem40, Serinc2, Ttll13, Etl4, BC030867, B630019K06Rik, Gfod2, Ccdc97, Etfa,
Casp2, Arhgap25, Trim65, Gnb5, Kcnip4, Cdx1, Ly6d, Lsm10, Rab17, Dek, Vmn2r32, Camkk1, Or13l2, Adam1a, Ramp1, Ifi205, Cldn24, Lrrc27, Tmem254, Ado, Myadml2, Aebp2, Mrps12, Sgk1, Zdhhc4,
Tpm2, Dnajc13, Htr2b, Rfc4, Inpp5d, Ikbkg, Saysd1, Scel, Nptn, Tgfbr3, Vmn2r1, Niban3, Rnf113a1, Trim58, Dnajb4, Rpl24, Col4a3, Mideas, Cacng7, Nudt1, Col4a4, Ogdh, Phox2b, Masp2, Rtn4ip1,
Patz1, Upp2, Ica1l, Stk32c, LOC100009614, Ankrd35, Nadk, Krt75, Napsa, Vmn2r44, Zfp653, Cfap161, Tap2, Zfp644, Ckm, Cd8a, Dda1, Samd7, Unc5b, Ubl5, Gm6788, Ube2e2, Igbp1, BC061194, Sema4a,
Selenbp2, Slc7a15, Isoc2a, Zfp516, Tomm22, Man2a2, Enho, Tnfrsf21, Ints6l, Ino80, Klc1, Zfp1008, Vmn2r5, Rabggtb, Igfals, C5ar1, Pla2g4b, Nscme3l, Retsat, Tmc7, Bub1b, Cdcp2, Toporsl, Galnt9, B3galt4,
Glod5, CML3, Clmn, Neu1, Tdpoz8, Tekt3, Fam133b, Cdyl, Bglap, Stmn1, Sytl3, Skic8, Spi1, Oas1a, Rnf103, Anxa3, Tepsin, Kpna7, Ccdc122, Iqsec1, Ins2, Lyl1, Npvf, Rhox7a, Defb19,
Zfp385c, Tmsb15b1, 4933412E24Rik, Runx1, Zfp808, Tgm2, Gtf2a2, Tmem138, Rimkla, Cylc1, Msgn1, Nms, Cmpk2, Tspan3, Tlr4, Nap1l2, Txndc9, Magt1, Vav2, Hdac7, Ass1, Upb1, Ngfr, Elac1, Desi2,
Efcab10, Krt42, Slc6a2, Klf15, Fkbp11, Smim10l1, Coq8a, Trerf1, Septin8, Mei1, Zfp58, Zfp787, Lcn5, Catspere2, Tapbp, Vac14, Stoml1, Lrmda, Gm5878, Faim, Mip, Col16a1, Ccdc85a, Or2b7, Tmem126a,
Kdelr3, Txndc17, Cars2, Nfatc1, Nat8f4, Prox2, Crp, Vash2, Rhot2, Upf3a, Nupr1, Cfap43, Emcn, Oas1b, Dph5, C4bp, Dynlrb2, Noazfp, Apol7c, Ttc27, Shmt2, Proser2, Or8k27, Serinc3, Bola1,
L3mbtl2, Vps72, Isoc2b, Ecm2, Krt90, Vps25, Fastkd3, Osr1, Ccdc141, Trappc1, Klhl32, Mcph1, Tmem64, Il17ra, Slc7a2, Thrsp, Nmu, Pak1, Actl7b, Gatad2a, Cldn34d, Vnn3, Atraid, Colgalt1, Cul7,
Ermp1, Rbm18, Gne, Gm11544, Brip1, Adgrg3, Il4, Rbm17, Gm3852, Fam227b, Gmppb, Hacd2, Srpra, Krt26, Gje1, Rps6ka5, Syce1, Krtap1-3, Egfl7, Nat14, Ppp1r12b, Calml4, Zdhhc12, Ccnf, Slc6a13,
Ptgr2, Prkd1, Bcl3, Ikzf1, Epb41l4a, Itgb2, Eed, Rorb, Ctsd, Igfbp1, Rab3c, Drc5, Igdcc3, Igsf5, B3galt1, H2-Ea, Fndc8, Chdh, Adgrg1, Mb, Srebf2, Map10, Timm44, Btnl6, Tk2,
Ciao1, Csnk1e, Srek1ip1, Mcf2l, Arhgef26, Vmn2r42, Ralgds, Ccr4, Ypel5, Pf4, Scaf8, Cimap3, Slc28a1, Chek1, S100b, Dnm3, Ceacam11, Ift56, Arap1, Slc22a6, Msl1, Pcdha9, Prss37, Cd4, Degs1l,
Fam81a, Atp2b2, Agpat5, Birc2, Scara3, Tef, Pkp3, Acot11, Cyp2a12, Zc3h13, Asb2, Ccr7, Nme2, Vat1, Olfml1, Elavl2, Tbpl2, Ctdspl, Ankfn1, Or2f1, Cops8, Mxi1, Gdi1, Bpifb9b, Trp53,
Vmn2r37, Klhdc10, Dxo, Dpy30, Zmat3, Dsg1a, Klc4, Ttll2, Sirt4, Skp1, Or10a3, Cdca4, Tmem59, Ptprs, Stt3a, Pramel3a, Rxrb, Ptpn1, Lyrm1, Radx, Or10p21, Tmem130, Dnai1, Hbb-bs, Hcfc1,
Kifc3, Tmprss2, Nfasc, Vmn2r43, Uqcrb, Fancf, Slc34a3, Nod1, Zfp747, Vmn2r46, Nfatc2, Mfsd11, Clic3, Itk, Catsper2, Adam6a, Atp2b1, Cyp2d10, Bhlhb9, Hrc, Bpgm, Snap25, Luc7l2, Crybb3, Taf1c,
Ggnbp1, Strada, Rint1, Fam178b, Pappa, C1qtnf1, Bfsp1, Gzmm, Tcof1, Chi3l1, Plxna4, Drc12, Speg, Fbxl14, Or4d6, Ephb3, Synb, Kif7, Espnl, Tmem178, Cpne6, Or55b4, Unc80, Slc39a8, Slc15a3,
Recql4, Gm1527, Lhx3, Plppr5, Vmn2r47, Or10ad1b, Flvcr2, H4c3, Limd2, Ctdsp2, Tcl1b5, St6galnac2, Plec, Slc39a7, Zdhhc1, Kcnip2, Prdm10, Sntb2, Rbm48, Slc1a2, Ddx50, Cyp4a12a, Washc1, Uqcrq, Crygf,
Ap5b1, Dhx29, Fam98c, Ppfia4, Vmn2r53, Tprg1l, Pmpcb, Magi3, E2f4, Asic4, Gprasp2, Irs1, Acadm, Ap3d1, Hpf1, Dnajb11, Cramp1, Sla2, Bcar1, Dlx4, Or10ak13, Pbrm1, Klhdc7b, Chrm5, Slc25a14,
Zfp830, Klhdc8b, Tax1bp1, Zfp709, Fkbp1a, Pramel3d, Ces2e, Zfp663, Iqschfp, Smcp, Acbd4, Orc3, Sall1, Agxt2, Eya2, Unc93b1, Ifna16, Syt17, Serpinb9b, Rhoa, 1110034A24RIK, Arhgap26, BC026590, Sox17, Fcgr3,
Ccer2, Crhbp, Nrl, Tmsb15b2, Slc26a9, Gm11541, Or2bd2, Actl7a, Ly6g5b, Arid4a, Eml3, Or1m1, Kcnj1, Nt5c2, Bspry, Prlh, STXBP3A, Vmn2r50, H2ab1, Tyw2, Mybpc3, Endov, Akap11, Pccb, Muc5b,
Slc4a3, Slc25a29, Krtap5-5, Ctnna3, Dok2, Prokr1, Stx19, Sack1h, Ppm1j, Ramacl, Fasn, Or6z5, Rasgef1c, 4921539E11Rik, Stat5a, Anxa6, Lysmd3, Zfp532, Obox3, Mlkl, Mmp19, Hoxb7, Ranbp1, Ifitm10, Mthfd2l,
Kcnk1, Casq2, Smim20, F2, Ralbp1, Xrcc1, Or6c68, AI428936, Cops7a, Kcna10, Pja2, Gatc, Yod1, Acvr1b, Ctf2, Tbl2, Zfp609, Il15ra, Vmn1r27, Zfand2b, Cby1, Zdhhc16, Cutal, Tmt1b, Card10,
Sirt5, Trpm4, Ccdc121, Etnppl, Cnpy1, Cul2, Rp1l1, Cfap141, Cux2, Tmem151a, Rims3, Rasd2, Zfp772, En2, Zfp41, Krtap4-8, Bpifa1, Mymk, Oas1h, Sephs1, Bcas3, Atp6v1g1, Svopl, Serpinb6d, Snai3,
Pou2f2, Psg26, Mmp1a, Vps4a, Zfp672, Usp18, Rprml, Or3a1c, Maged2, Mettl2, Trp53rkb, Dnaja4, Ppfia1, Maneal, Alg11, Gm9104, Adtrp, Mogs, Map2k1, Arfgef2, Ccdc7b, Dnase1l2, Usp53, Tstd3, Dtymk,
Slfn1, Eif4ebp3, Pfkfb2, Tgfbi, Pus1, Ddx6, Cd164, Cyb561a3, Arhgap32, Myo1f, Cdk15, Castor2, Ugt1a5, Gpr18, Pabir3, Txnl1, Acacb, Mindy1, Comtd1, Mrpl50, Krt18, Tbcb, Atg2b, Gdf9, Nat3,
Gm5591, Dpep1, Kirrel2, Lsm4, Arhgap36, Il1rn, Pramel3e, Yif1a, Tas2r115, Haus4, Iqcj, Cdc42ep2, Rilp, Nuggc, Spata31g1, Mcm4, Cttn, Brinp2, Rtp1, Oas1g, Prkag3, Plxnb2, Abcc9, Grhl1, Osgin1,
Mxd3, Pxmp2, Serpinb6e, Psd3, Prnp, Tcp10c, Slc23a3, Cryaa, Abcb10, Pou6f1, Prdx3, Frg1, Khsrp, Heatr9, Hgf, Ttl, Upk1a, Vmn2r45, Morf4l1, Lsp1, Naa11, Mrps18a, Unc13b, Recql5, Islr,
Mphosph10, Cacnb4, Slc29a3, Hoxc6, Rfxank, Cd200r2, Col6a1, Fscn1, Cfap410, Inpp5j, Svop, Dsg1b, Insrr, Tmem86a, Mfap4, Snrpd3, Cntnap5b, Reg2, Klk11, LOC100504710, Cttnbp2nl, Pinlyp, E130308A19Rik, Syde1, Pramel3c,
Glipr1, Lzts2, Abhd17a, Elp1, Akt2, Olr1, Npr1, Zfp202, Tmsb15l, Grwd1, Ush2a, Atp6v1c1, Shisa9, Dnm1, Rpl21, Brd1, Rab11fip3, Krt5, Cwc27, Ypel1, Ift140, Slfn3, Appl2, Chlsn, Akr1c14,
Vmn1r15, Myt1, Umodl1, Or51d1, Fam204a, Atp6v0a4, Pfkm, Cntn2, Bloc1s4, Xylb, Tfcp2, Zfp934, Pheta1, Sqor, Dnajb7, Vmn2r30, Sema3d, Sh2d1b2, Lep, D2hgdh, Sipa1, Palm3, Cyp2d9, Cyp4a12b, Wmp,
Hcrtr1, Lin28a, Defb47, Zfp804b, Tusc2, Prss28, Ca5b, Echdc2, Dctn1, Defb36, Elf2, Bex6, Naaladl1, Adamtsl3, Dapk3, Th, Cmtm2b, Surf2, Syt15, Prune1, Dab2ip, Cdc45, Bpifc, Dzip1, Manba,
Bak1, Ggta1, Amph, Cd40lg, Bltp2, Tigar, Tfap4, Ugt1a2, Wrap53, Prr23a4, Farsa, Ssc4d, Plekhg6, Ncoa5, Plch2, Ift74, Psmd13, Sema7a, Cmtm2a, Ppp2r2b, Psmb9, Tcl1b4, Rplp1, Rbx1, Gpr82,
Gtf2h4, Prl2b1, Spp1, Ipo9, Tmem74b, Tlk2, Hspa4l, Armcx4, Tom1l2, C2cd4b, Anxa13, Fbxo3, Fbxl12, Zc3h7b, Mrpl12, Il6st, Usp24, Smim3, Icmt, Prl, Dpp3, Cbx7, Dph7, Stra6, Nalf1,
Tgfb2, Or4e5, Tsc22d2, Rprd1b, Phyh, Mrap, Lrch2, Angel1, Cenpo, Entr1, Krtap5-3, Zfp575, Spns3, Padi4, Surf1, Gpnmb, Hyal3, Kcnip3, Cend1, Gadl1, Mtrr, Rsu1, Usp34, Vmn2r38, Lims2,
Eif3c, Cdkn2d, Or2t48, Or8g20, Chchd4, Ift80, 4833439L19Rik, Epha10, Scart1, Commd4, Lmx1a, Tnfrsf18, Aldh9a1, Trh, Tbcel, Liph, Chrna10, M6pr, Mtmr3, Cyp2d34, Mageh1, Tas2r135, Dpep2, Mkrn1, Zfp647,
Stk17b, Sash3, Prdm8, Lipm, Avpr1b, Igf1, Cmtm5, Cyp27b1, Vma21, Cep162, Srbd1, Rxrg, Tcl1b3, Acads, Tacstd2, Rps23rg1, Akap5, Spin4, Mrm2, Crybb1, Cacna2d4, Fubp1, Mgat4a, Exoc3l, Drc2,
Gstt4, Irf2bp2, Timm8b, Ccdc57, Pla1a, Nln, Eif1ax, Nek3, Slc17a4, Or2f2, Rpusd3, Prr15l, Garin5a, Fbxw7, Cyp2j11, Emilin1, Lacc1, Apc, H4c11, Got2, Cdh22, Ash2l, Heatr3, Fchsd2, Cd40,
Itga2b, Or10p22, Poli, Ppm1b, Neil3, Spata21, Gramd1c, A830018L16Rik, Jph4, Slc35a3, Cilk1, Dyrk3, Anapc11, Lad1, Rab3b, Ctnna1, Sh3bp5l, Gpat2, Slc25a22, Or2f1b, Cyp2d11, Taf9b, Slfn14, Btbd6, Tbx4,
Tceanc2, Tmem127, Xcl1, Kcnj12, Zbtb22, Tcl1b2, Slc14a2, Dmpk, NAT6, Srsf2, Ska3, Rnf148, Aldoa, Rps9, Dusp28, Camta2, Tyms, Olig3, Btnl4, Lmo3, Plin3, Zfp580, Plcd3, Cldn14, Zfp953,
Mtch2, Col23a1, 1700003E16Rik, E2f8, Svs5, Rttn, Rusc1, 6030468B19Rik, Clpsl2, Tmem43, Abcc2, Gtf2f1, Usf1, Lrp2, Shank3, Adissp, Tsnaxip1, H2-Ab1, Tmc6, Cct6b, Dap, Stat5b, BC013529, Mrgprb8, Abcg8,
Rin2, Aspa, Il1rap, Eif2s1, Ncf1, Ndufaf8, A1bg, Hspa1l, Sbpl, Zscan30, Cpd, Hecw1, Omp, Nkg7, Ncoa7, Dgkh, Shh, Daam2, Rarres2, Bpifb9a, Sumo3, Tnfrsf13c, Cyp4f13, Gm1604b, Crybg3,
Tango6, Pla2g2d, 2310033P09Rik, Or9s15, Vmn2r33, Ankrd54, Radil, Vmn2r49, Mtrex, Lrrc51, Pole, Ebf4, Tead3, Speer3, BC002230, Vmn2r39, Nap1l1, Jkamp
